medulla oblongata
Danio rerio, ZFIN single-gene phenotypes, by affected structure or process

Brain structure that is located ventrocaudal to the cerebellum and just anterior to the spinal cord and contains the sensory and motor nuclei of six cranial nerves. In zebrafish, with the exception of the cerebellum, the ventral remainder of the metencephalon can be separated only arbitrarily from the more caudal myelencephalic portion of the medulla oblongata.

Identifier: ZFA:0000545
Parent terms: is a anatomical entity; is a multi-tissue structure; part of hindbrain; part of brainstem
Child terms with annotated genes: facial nerve motor nucleus (26); inferior olive (6); vagal lobe (14); lateral line sensory nucleus (1); reticular formation (11); lateral longitudinal fasciculus (10); locus coeruleus (15); abducens motor nucleus (8); nucleus of the medial longitudinal fasciculus medulla oblongata (1); trigeminal motor nucleus (12); area postrema (1); Mauthner neuron (40)
Aspect: zebrafish anatomy

Genes whose perturbation gives this phenotype (11):
- adam19b (ADAM metallopeptidase domain 19b): (decreased amount) adam19b<sl19/sl19>; sl1Tg ZDB-PUB-190322-6
- ednraa (endothelin receptor type Aa): (serotonin increased amount) ednraa<tj262/tj262> (AB) ZDB-PUB-190301-5
- gabra2a (gamma-aminobutyric acid type A receptor subunit alpha2a): (decreased amount) AB + MO1-gabra2a ZDB-PUB-171113-12
- kdm6a (lysine demethylase 6A): (decreased thickness) AB/TL + MO3-kdm6a + MO4-kdm6a ZDB-PUB-150515-6
- kdm6al (lysine (K)-specific demethylase 6A, like): (decreased thickness) AB/TL + MO2-kdm6al + MO3-kdm6al ZDB-PUB-150515-6
- kmt2d (lysine methyltransferase 2D): (decreased thickness) AB/TL + MO2-kmt2d + MO3-kmt2d ZDB-PUB-150515-6
- mia2 (MIA SH3 domain ER export factor 2): (increased amount) mia2<mw91/mw91>; mil1Tg ZDB-PUB-210114-16
- pla2g6 (phospholipase A2, group VI (cytosolic, calcium-independent)): (decreased amount) TL + MO1-pla2g6 + MO4-tp53 ZDB-PUB-180119-5
- tfap2a (transcription factor AP-2 alpha): (adrenergic neuron absent) tfap2a<m819/m819> (AB/TL) ZDB-PUB-091221-28; (adrenergic neuron absent) WT + MO3-tfap2a ZDB-PUB-091221-28
- tph2 (tryptophan hydroxylase 2 (tryptophan 5-monooxygenase)): (absent) tph2<ct817/ct817> ZDB-PUB-190701-4
- txnb (thioredoxin b): (decreased size) WT + MO1-txnb + MO5-tp53 ZDB-PUB-190717-5

Further genes annotated to more specific terms (112):
- prkci (protein kinase C, iota)
- vps11 (VPS11 core subunit of CORVET and HOPS complexes)
- dusp2 (dual specificity phosphatase 2)
- mafba (MAF bZIP transcription factor Ba)
- chd7 (chromodomain helicase DNA binding protein 7)
- etfa (electron transfer flavoprotein subunit alpha)
- gjd2a
- nbeaa (neurobeachin a)
- slc26a2 (solute carrier family 26 member 2)
- fmr1 (fragile X messenger ribonucleoprotein 1)
- fbxo5 (F-box protein 5)
- reln (reelin)
- cacng2a (calcium voltage-gated channel auxiliary subunit gamma 2a)
- tjp1b (tight junction protein 1b)
- hdac1 (histone deacetylase 1)
- npy (neuropeptide Y)
- hoxb1a (homeobox B1a)
- pggt1b (protein geranylgeranyltransferase type I, beta subunit)
- lamc1 (laminin subunit gamma 1)
- epb41l5 (erythrocyte membrane protein band 4.1 like 5)
- robo3 (roundabout, axon guidance receptor, homolog 3 (Drosophila))
- kiss1 (KiSS-1 metastasis suppressor)
- cyp19a1a (cytochrome P450 family 19 subfamily A member 1a)
- olfm2a (olfactomedin 2a)
- rgs4 (regulator of G protein signaling 4)
- prickle1b (prickle homolog 1b)
- med12 (mediator complex subunit 12)
- ptf1a (pancreas associated transcription factor 1a)
- cep55l (centrosomal protein 55 like)
- casr (calcium sensing receptor)
- capn1a (calpain 1, (mu/I) large subunit a)
- myrf (myelin regulatory factor)
- auts2a (activator of transcription and developmental regulator AUTS2 a)
- kcnab2b (potassium voltage-gated channel subfamily A regulatory beta subunit 2b)
- wfs1b (Wolfram syndrome 1b (wolframin))
- aldh1a2 (aldehyde dehydrogenase 1 family, member A2)
- fezf2 (FEZ family zinc finger 2)
- sat
- gsx2 (GS homeobox 2)
- lama1 (laminin subunit alpha 1)
- atp13a2 (ATPase cation transporting 13A2)
- appb (amyloid beta precursor protein b)
- pknox1.1 (pbx/knotted 1 homeobox 1.1)
- epha4a (eph receptor A4a)
- hmx4 (H6 family homeobox 4)
- dolk (dolichol kinase)
- hoxb1b (homeobox B1b)
- celsr2 (cadherin, EGF LAG seven-pass G-type receptor 2)
- prdm13 (PR domain containing 13)
- uhi
- dusp6 (dual specificity phosphatase 6)
- gjd1a (gap junction protein delta 1a)
- phox2a (paired like homeobox 2A)
- rest (RE1-silencing transcription factor)
- nop56 (NOP56 ribonucleoprotein homolog)
- ints1 (integrator complex subunit 1)
- fbln5 (fibulin 5)
- nhsl1b (NHS-like 1b)
- mdga2a (MAM domain containing glycosylphosphatidylinositol anchor 2a)
- pcdh17 (protocadherin 17)
- cdh2 (cadherin 2, type 1, N-cadherin (neuronal))
- pitx3 (paired-like homeodomain 3)
- fgf8a (fibroblast growth factor 8a)
- pals1a (protein associated with LIN7 1, MAGUK p55 family member a)
- prdm12b (PR domain containing 12b)
- rras (RAS related)
- fzd3a (frizzled class receptor 3a)
- disp1 (dispatched RND transporter family member 1)
- kifbp (kinesin family binding protein)
- scrib (scribble planar cell polarity protein)
- lfng (LFNG O-fucosylpeptide 3-beta-N-acetylglucosaminyltransferase)
- agrn (agrin)
- cacng2b (calcium voltage-gated channel auxiliary subunit gamma 2b)
- slc2a1a (solute carrier family 2 member 1a)
- pitpnc1a (phosphatidylinositol transfer protein cytoplasmic 1a)
- mib1 (MIB E3 ubiquitin protein ligase 1)
- rcor1 (REST corepressor 1)
- gmds (GDP-mannose 4,6-dehydratase)
- zdhhc17 (zDHHC palmitoyltransferase 17)
- npc2.1 (NPC intracellular cholesterol transporter 2, tandem duplicate 1)
- notch1a (notch receptor 1a)
- snap29 (synaptosome associated protein 29)
- ccnk (cyclin K)
- hrh3 (histamine receptor H3)
- gli2b (GLI family zinc finger 2b)
- lot
- dscaml1 (DS cell adhesion molecule like 1)
- end
- lingo1b (leucine rich repeat and Ig domain containing 1b)
- slc2a2 (solute carrier family 2 member 2)
- gli1 (GLI family zinc finger 1)
- ccsapb (centriole, cilia and spindle associated protein b)
- ntrk2b (neurotrophic tyrosine kinase, receptor, type 2b)
- mycbp2 (MYC binding protein 2)
- gli2a (GLI family zinc finger 2a)
- cntn2 (contactin 2)
- dla (deltaA)
- rbm7 (RNA binding motif protein 7)
- fgfr1a (fibroblast growth factor receptor 1a)
- cdh11 (cadherin 11, type 2, OB-cadherin (osteoblast))
- olig2 (oligodendrocyte lineage transcription factor 2)
- vangl2 (VANGL planar cell polarity protein 2)
- camk2a (calcium/calmodulin dependent protein kinase II alpha)
- pbx4 (pre-B-cell leukemia transcription factor 4)
- fntb (farnesyltransferase, CAAX box, subunit beta)
- pink1 (PTEN induced kinase 1)
- unm_m569
- cyp26a1 (cytochrome P450 family 26 subfamily A member 1)
- pax2a (paired box 2a)
- tcf7l1b (transcription factor 7 like 1b)
- cdnf (cerebral dopamine neurotrophic factor)
- hmgcrb (3-hydroxy-3-methylglutaryl-CoA reductase b)
